Set: Ehlers-Danlos Syndrome
Species: Homo sapiens
Database: Harmonizome dataset DisGeNET Gene-Disease Associations
Description: A collagen disease and a monogenic disease that is characterized by extremely flexible joints, elastic skin, and excessive bruising caused by a heritable defect in collagen synthesis, which leads to marked healing difficulties. EDS has five cardinal signs, which may be present to some degree in all of the subtypes. These five cardinal signs are skin fragility, blood vessel fragility, skin hyperelasticity, joint hypermobility, and characteristic subcutaneous nodules. (Human Disease Ontology, DOID_13359)
Link: https://www.disgenet.org/browser/0/1/0/C1848029
Set type: disease
Association: gene-disease associations curated from genetic association studies
Measurement: genetic association by data aggregation from genome-wide association and other genetic association studies

Genes (100):
ACAD8, ACADSB, ACTA2, ACTB, ADAMTS14, ADAMTS2, ADAMTS3, ADAMTS4, ADGRG1, AEBP1, ALB, AR, ATF2, ATP6V0A2, ATP7A, AUH, B3GALT4, B3GALT6, B4GALT7, BCS1L, BDNF, BGN, C1R, C1RL, C1S,
CGA, CHST14, CIT, COL12A1, COL1A1, COL1A2, COL2A1, COL3A1, COL4A1, COL5A1, COL5A2, COL5A3, COX8A, CPAP, CYP21A2, DCN, DHCR7, DMPK, DSE, EDA, ELN, ESM1, FAM20B, FBN1, FKBP14,
FLNA, FN1, GDNF, HCRT, HSD17B10, HSPG2, IGFBP1, IL1R2, IL6, LOX, LRP5, LRRK2, LUM, MAOA, MED18, MMRN1, MSTN, NPPC, NPR2, OSM, P3H3, P3H4, PAEP, PDE4A, PDSS2,
PLOD1, PLOD2, PRDM5, PRG2, PTGS2, REM1, ROGDI, SEC24D, SEMA3A, SEMA6A, SLC39A13, SLC6A3, SNAI1, SP140, TAB2, TBX1, TGFB1, TGFBR1, TGFBR2, TIMP2, TNXB, VCAN, VWF, ZEB2, ZNF469
